# abnormal skin pigmentation

Organism: Mus musculus (genes given as human orthologs)
Source: Harmonizome dataset MPO Gene-Phenotype Associations
Set type: phenotype
Association: gene-phenotype associations from phenotyping studies of knockout mice
Measurement: association by various assays depending on phenotype

An abnormality of the pigmentation of the skin. (Human Phenotype Ontology, HP_0001000)

Genes (74):
ABCA4 ACD ADAMTS20 AEBP2 ANK1 AP3B1 ASCL1 ASIP ATP7A BARX2 BLOC1S3 BRAF BRCA1 CBL CBX6 CHRNG CTLA4 DOCK7 DSG4 DST DUSP1 EDA EDARADD EDNRB EGFR
EN1 FGFR2 FOXN1 GNA11 GNAQ HPS1 HPS4 HPS5 HPS6 IKBKG IL22RA1 KIT KITLG KRT1 KRT2 KRT4 LMNA LYST MC1R MCOLN3 MDM2 MDM4 MITF MYO10 MYO5A
MYO7A OCA2 PAX3 POLH PTPN6 RAB27A RAB38 RAG1 RECQL4 RPL27A RPS19 RPS20 SLC24A5 SLC45A2 SNAI2 SOX10 SPAG9 SPTA1 TAL1 TP53 TRAF6 TTC7A TYR USP4

Link: http://www.informatics.jax.org/searches/Phat.cgi?id=MP:0002095
